# NONMMUG042948

Organism: Mus musculus
Source: miEAA, NPInter precursor

microRNAs (2):
- mmu-mir-23a
- mmu-mir-23b
